Gene list: PMC5767254 F1
Species: Homo sapiens
Database: Enrichr library PFOCR Pathways 2023
Study: PMC5767254
Set type: genes read from a pathway figure of a published paper
Resource: https://pfocr.wikipathways.org/

Genes (9):
DLK1 EIF4EBP1 FOXO3 HTR2A IGF1 MTOR TFRC TWIST1 YY1
